Organism: Mus musculus
Source: Gene Ontology annotations
Aspect: biological process
Evidence codes: IDA direct assay

Genes annotated directly (1):
- Celsr1 (cadherin, EGF LAG seven-pass G-type receptor 1): acts upstream of or within, IDA PMID:18849982

GO term: protein localization involved in establishment of planar polarity
Any process in which a protein is transported to, and/or maintained in, a specific location in a cell that contributes to the establishment of planar polarity.
Identifier: GO:0090251
Synonyms: protein localisation involved in establishment of planar polarity
Parent terms: is a intracellular protein localization; part of establishment of planar polarity
